Branebrutinib
Homo sapiens, Probes & Drugs

Targets (9):
- BMX (BMX non-receptor tyrosine kinase): biochemical pActivity 8.24
- KCNH2 (potassium voltage-gated channel subfamily H member 2): biochemical pActivity 4.96
- JAK3 (Janus kinase 3): biochemical pActivity 5.89
- TEC (tec protein tyrosine kinase): biochemical pActivity 9.02; cellular pActivity 8.96
- ITK (IL2 inducible T cell kinase): biochemical pActivity 6.75
- EGFR (epidermal growth factor receptor): biochemical pActivity 5.7
- ERBB4 (erb-b2 receptor tyrosine kinase 4): biochemical pActivity 5.79
- TXK (TXK tyrosine kinase): biochemical pActivity 8.3
- BTK (Bruton tyrosine kinase): inhibitor; covalent; biochemical pActivity 9.96; cellular pActivity 8.53; drug target
